mas
Homo sapiens, Harmonizome dataset GeneRIF Biological Term Annotations

A region of the nuclear envelope to which a microtubule organizing center (MTOC) attaches; protein complexes embedded in the nuclear envelope mediate direct or indirect linkages between the microtubule cytoskeleton and the nuclear envelope. (Gene Ontology, GO_0034992)

Set type: biological term
Association: gene-biological term associations from literature-supported statements describing functions of genes
Measurement: association by literature curation

Genes (12):
AGTR1, IRF5, ACE2, MRGPRX2, GNAS, ZNF274, MRGPRD, MAS1L, AGT, SRY, MAS1, GNA11
